Organism: Homo sapiens
Source: KEA3, PhosphoSitePlus 2021 library
Content: substrates from PhosphoSitePlus

Substrates (3):
GTF2A1, TAF7, TP53

Kinase: TAF1 (TATA-box binding protein associated factor 1)
